# syncytiotrophoblast cell differentiation involved in labyrinthine layer development

Organism: Rattus norvegicus
Source: Gene Ontology annotations
Aspect: biological process
Evidence codes: ISO sequence orthology

The process in which a chorionic trophoblast cell acquires specialized features of a syncytiotrophoblast of the labyrinthine layer of the placenta.

Genes annotated directly (2):
- Dnajb6 (DnaJ heat shock protein family (Hsp40) member B6): acts upstream of or within, ISO
- Fzd5 (frizzled class receptor 5): acts upstream of or within, ISO

Identifier: GO:0060715
Parent terms: is a cell differentiation involved in embryonic placenta development; part of labyrinthine layer development
